KIAA0226
Homo sapiens, miEAA, NPInter mature

microRNAs (59):
hsa-miR-105-3p, hsa-miR-106a-3p, hsa-miR-106b-3p, hsa-miR-1202, hsa-miR-1252-5p, hsa-miR-1253, hsa-miR-1272, hsa-miR-1322, hsa-miR-140-3p, hsa-miR-148a-3p, hsa-miR-148b-3p, hsa-miR-152-3p, hsa-miR-17-3p, hsa-miR-1909-3p, hsa-miR-197-3p, hsa-miR-204-5p, hsa-miR-205-3p, hsa-miR-20a-3p, hsa-miR-20b-3p, hsa-miR-211-5p, hsa-miR-2115-3p, hsa-miR-214-3p, hsa-miR-302a-3p, hsa-miR-302b-3p, hsa-miR-302c-3p,
hsa-miR-302d-3p, hsa-miR-302e, hsa-miR-3130-3p, hsa-miR-3133, hsa-miR-3167, hsa-miR-372-3p, hsa-miR-373-3p, hsa-miR-424-3p, hsa-miR-483-3p, hsa-miR-497-3p, hsa-miR-509-3-5p, hsa-miR-518a-3p, hsa-miR-519d-3p, hsa-miR-520a-3p, hsa-miR-520b-3p, hsa-miR-520c-3p, hsa-miR-520d-3p, hsa-miR-520e-3p, hsa-miR-520f-3p, hsa-miR-520g-3p, hsa-miR-520h, hsa-miR-526b-3p, hsa-miR-527, hsa-miR-541-3p, hsa-miR-545-3p,
hsa-miR-548t-5p, hsa-miR-572, hsa-miR-576-3p, hsa-miR-589-3p, hsa-miR-600, hsa-miR-634, hsa-miR-711, hsa-miR-761, hsa-miR-93-3p
